Calcium
Homo sapiens, Harmonizome dataset CTD Gene-Chemical Interactions

Link: http://ctdbase.org/detail.go?type=chem&acc=D002118
Set type: chemical
Association: gene-chemical associations by manual literature curation
Measurement: association by literature curation

Genes (330):
LIF, ILF3, FGF1, KCNJ11, ADCY5, GAST, RPTOR, NUCB2, CYSLTR2, RYR1, SELENOT, PTAFR, IL13, COL18A1, ACO2, EDN2, CXCL1, ALPP, ADRA1A, HTR1A, KCNN4, BTK, ITIH1, HTR2A, APOE,
F2RL1, SLC8A1, MGP, MAP2K1, PLA2G1B, SLC23A2, FXYD2, CYP1A1, PPP2CA, SOD1, TRPC4, CERK, JAK2, SLC24A2, CFL1, SLC12A5, PLA2G2A, TRPC3, ADRA1B, C5, NEFL, KCNMA1, AOC1, VEGFA, SUGT1,
PARG, CACNB3, PTGER1, IGF1, SYT1, AGT, CXCR5, OPRM1, CALCA, KRT1, P2RX7, TRPV6, CDC42, CXCR3, STAR, IGFBP5, ADCYAP1, BDKRB1, GSR, LORICRIN, PRL, CACNA2D2, PTH, GFAP, RYR2,
EDN3, P2RY1, CCR10, GPBAR1, ITGA2, MCU, NOS1, TGFB1, HCAR3, IGF2, TNFSF11, CCL3, IL4, CFD, P2RY2, ALOX5, SCT, SLC8A3, HTR2B, IL6, NGB, ADRA2B, SRC, ITGB1BP2, HTR7,
ATP8B1, CCL13, TRPM4, TRPA1, PNOC, EGF, KLK1, TNFRSF11B, MAPK3, CACNA1F, RAPGEF3, CFB, NFKBIA, CHRNA7, TJP1, ALDH2, ITPR2, PROKR1, CASR, PTGER3, REN, GNAS, TRPV3, CCR8, F2,
CACNA1D, F8, ALG2, VIP, TRPV4, LEP, FKBP1B, ANXA5, CACNA1I, CXCL12, ADRA2C, OCLN, PON1, PYGL, GRM1, IFT88, CCL5, TNF, ADRB2, MMP1, EDN1, CNR1, F2RL3, PIK3CD, ORAI1,
EGFR, S100A13, PON2, RPS6KB1, MTOR, ATP2A1, CDK5R1, CAPN1, KCNMB1, MYL9, MAPK1, CACNA1G, KISS1, CCL11, PGP, KCNN3, TP73, TRPC1, TXN2, CALR, CACNA1E, RAP1A, PARP1, MYO1B, FKBP1A,
ABCB1, DRD2, CD38, CP, EDNRA, CAV3, SNCA, CD28, CACNG4, MYLK, TNNC1, KCNH2, TRPM6, KLK8, ADGRL2, CHRM1, CXCL9, CYCS, ITPR3, SLC2A2, OXT, HPCA, PIK3CB, COL1A2, AKT1,
IQGAP1, TBXA2R, ATP2A2, S100A6, TRPM8, SLC8A2, CNR2, TGFA, ANXA1, EIF4EBP1, NEDD4L, ITIH2, S100A2, TRPM7, ADGRL1, IL11, HRH4, PAFAH1B1, NPPC, CACNA1H, DRD3, CCL2, ATP2B1, GCG, CREB1,
BMP4, NEFM, IL6ST, PLA2G6, PKD1, GLRX3, P2RX3, RGS4, SLC5A1, SLC2A1, HSP90AA1, NOA1, HOMER1, KNG1, HGF, CHRNB2, VIM, PPARA, CACNA1B, ITPR1, KL, AVPR1A, SLC9A1, ADRA1D, BDNF,
FGF23, F2R, CYP2E1, CXCR2, DRD1, BEST1, PKLR, AVP, PROK2, CXCR4, CXCR1, PCDH19, MCOLN1, CACNA2D1, ADRA2A, KDR, NAIP, CCL7, ATP2B4, PRKCE, CACNA1C, CAT, PRLR, NCF1, HRH1,
BDKRB2, CACNG2, CACNA1A, P2RY4, SPHK1, UCN, PPP3R1, KCNE1, PRKG1, S100A8, KCNN2, MYO5A, NF1, PDGFB, PTGDR2, OR1D2, CCR9, NRXN1, TRPV1, CAV1, TRPC5, STIM1, TRPC6, PTK2B, VDR,
DMD, PKD2, PTGIR, CYSLTR1, TNFAIP6, EGR1, CXCL8, TP53, MARCO, SPTAN1, CACNG5, PRKCA, SCGB1A1, NOS3, TRPM2, GABBR1, HCAR2, ARRB2, CCR4, APP, GABBR2, CALM1, PRKCG, HRH3, CACNA2D4,
NGF, CHRNA4, PRKCB, S100A9, KISS1R
